GO term: positive regulation of granulocyte colony-stimulating factor production
Species: Sus scrofa
Database: Gene Ontology annotations
Description: Any process that activates or increases the frequency, rate, or extent of production of granulocyte colony-stimulating factor.
Identifier: GO:0071657
Synonyms: positive regulation of colony stimulating factor 3 (granulocyte) production; positive regulation of CSF3 production; positive regulation of filgrastim production; positive regulation of G-CSF production; positive regulation of granulocyte colony stimulating factor production; positive regulation of lenograstim production
Parent terms: is a regulation of granulocyte colony-stimulating factor production; is a positive regulation of macrophage colony-stimulating factor production
Regulates: positively regulates granulocyte colony-stimulating factor production
Aspect: biological process
Evidence codes: IEA electronic annotation

Genes annotated directly (2):
- CD34 (CD34 molecule): involved in, IEA
- ISL1 (ISL LIM homeobox 1): involved in, IEA
